Disease: hypertrophic cardiomyopathy 3
Species: Xenopus laevis
Database: Alliance of Genome Resources disease annotations
Description: A familial hypertrophic cardiomyopathy that has material basis in heterozygous mutation in the alpha-tropomyosin gene (TPM1) on chromosome 15q22.
Identifier: DOID:0110309
Synonyms: cardiomyopathy familial hypertrophic 3; CMH3
Parent terms: is a familial hypertrophic cardiomyopathy
Evidence codes: IEA electronic annotation

Associated genes (2):
- tpm1.L (tropomyosin 1 L homeolog): implicated via orthology, IEA based on TPM1 (Hsa)
- tpm1.S (tropomyosin 1 S homeolog): implicated via orthology, IEA based on TPM1 (Hsa)
